phosphate ion export across plasma membrane
Dictyostelium discoideum, Gene Ontology annotations

The directed movement of phosphate ions (Pi) from inside of a cell, across the plasma membrane and into the extracellular region.

Identifier: GO:0180029
Parent terms: is a phosphate ion transmembrane transport; is a export across plasma membrane
Aspect: biological process
Evidence codes: IBA biological aspect of ancestor

Genes annotated directly: involved in, IBA (4):
- DDB_G0289423 (EXS domain-containing protein)
- xpr1 (EXS domain-containing protein)
- DDB_G0290647 (EXS domain-containing protein)
- DDB_G0274481 (EXS domain-containing protein)
